Organism: Homo sapiens
Source: Harmonizome dataset DisGeNET Gene-Disease Associations
Set type: disease
Association: gene-disease associations curated from genetic association studies
Measurement: genetic association by data aggregation from genome-wide association and other genetic association studies

Genes (35):
CCDC40, CCNO, CFAP221, CFAP298, CFAP300, DNAAF11, DNAAF19, DNAAF3, DNAAF4, DNAAF5, DNAAF6, DNAH1, DNAH9, DNAI1, DNAJB13, DRC1, DRC2, DRC4, FOXJ1, GAS2L2, HYDIN, LRRC56, MCIDAS, ODAD1, ODAD2,
ODAD3, ODAD4, OFD1, RPGR, RSPH1, RSPH3, SPAG1, SPEF2, STK36, ZMYND10

Gene list: Polynesian Bronchiectasis
Link: https://www.disgenet.org/browser/0/1/0/C4317124
